Organism: Homo sapiens
Source: Enrichr library BioPlex 2017
Set type: proteins that physically interact with the named protein or belong to its complex
Resource: http://bioplex.hms.harvard.edu/

Genes (11):
LGALS9, ISLR, MAS1, YIPF3, TPRA1, ADGRG5, LGALS3, P2RY8, LGALS8, C5AR2, SLC9D1

Gene set: ATP13A3
